# ZBTB1 (zinc finger and BTB domain containing 1)

Organism: Homo sapiens
Source: ChEA3 tissue library, other lower GI
Content: genes co-expressed with the factor in samples of this tissue

Co-expressed genes (300):
ZNF655, RANBP6, FHIP2A, MYSM1, NUFIP2, WDR26, KLHL9, PRKAR1A, FBXO11, FBXL3, ZBTB33, PCMTD2, ZFAND5, ATAD1, GABPA, PAN3, LONRF1, UBA3, DDX3X, PCMTD1, MBTD1, PDCD6IP, RPRD1A, UBE2D3, ADAM10,
DMTF1, ZFP28, MIS12, MFAP3, SNX14, C2CD5, CBFB, PTPN11, RC3H2, ZBTB11, SS18, TASOR, SLC35A5, POLI, DDX6, BMI1, MFN1, UHMK1, CCNJ, PURB, RNF139, ZNF146, MARCHF7, ZNF41, SACM1L,
BTBD1, CGGBP1, RNF146, HNRNPU, GPCPD1, ZDHHC17, GOLGA8N, OGA, MAP3K7, ZNF25, MANEA, PHF10, LYSMD3, BNIP2, MAP4K5, SMARCAD1, YTHDC2, TIGD7, EPS15, ZNF12, LEMD3, CHIC1, DHX15, PTAR1, CLK4,
MOB1B, MAP3K2, ZBTB26, TRAPPC6B, SF3B1, IPO7, RASA1, GNPDA2, ZC3H7A, HAUS6, LARP4, FMR1, UBA6, RMP64, TRAPPC13, ZNF700, USPL1, RCOR3, TNKS2, TBC1D15, RB1, ZNF75D, MINDY3, AP1G1, TAB3,
CDC50A, PRKAA1, TMEM167A, UBA5, GOLT1B, TENT2, SRSF6, ORMDL1, CD46, RABGGTB, IKZF5, SMAD4, ATF2, TMED8, CNOT8, POT1, TAS2R20, FBXO3, LTN1, CNOT6, RBAK, ATP2C1, RCBTB1, G3BP1, ARPP19,
MTX3, TTC14, CBR4, ZNF24, PTPN12, SFPQ, NUP58, USO1, ZBTB6, BRAF, PRDM10, ERI1, ZNF248, PRPF39, TMED2, ZNF770, SEPTIN2, DDX17, KANSL1L, ZXDB, ZNF17, HP1BP3, FAM199X, PPP1CB, MAP4K3,
ZNF107, RAB11FIP2, ETAA1, QKI, IGIP, BPNT2, CREBZF, AGPS, PPM1B, DCAF17, DNAJB14, NFYA, FAM8A1, TRPC1, RP11-488L18.4, YWHAZ, RBM26, ZNF182, BCLAF1, MSL2, DIMT1, SIRT1, OTUD4, BIRC2, ZBTB44,
NRAS, SYNCRIP, MSANTD2, CHUK, SLC19A2, PRKD3, BBS10, MARCHF5, KATNAL1, CLDN12, CEP120, GTF2H2C_2, TUBE1, STXBP3, EXOC8, MOSPD2, CPSF6, ALG10B, ADSS2, PPP4R3B, OGT, PLEKHA8, SMARCA5, TMX3, FBXW2,
GTF2A1, ZFP62, ZHX1, CPNE3, YAP1, ZNF441, TP53INP1, EFCAB7, ZNF354C, CLK1, WDR35, SLC25A36, FAR1, RBM27, TMEM181, SOCS4, DPY19L2P1, TRIM23, CLDND1, RPS6KB1, UBE3A, SLC25A46, SPCS3, PAPOLA, ZMYND11,
FAM20B, UBQLN1, ZNF654, IMPACT, INTS2, TMEM123, NFAT5, ABCE1, PPP3CB, RBL2, PAIP1, MOB1A, SLC71A1, DYNC1LI2, ZNF33A, XPO1, FAM76B, RASA2, CALM2P2, PJA2, UBE2Q2, FKTN, CCDC117, POLR2B, ZNF780B,
CH17-258A22.4, SCOC, TRUB1, FBXO30, KLHL12, GPR180, ZNF443, TMEM168, SLC71A2, FBXO28, ZRANB2, TBCEL, TIA1, TAF1A, CTD-2331H12.5, ZBTB41, ZNF117, LIG4, DDX5, VPS54, RBM18, PAQR3, SMIM13, WDR75, NUP54,
ZNF449, POLR2M, CAPN7, NDFIP1, UHRF2, RCHY1, CEPT1, CANX, CATSPERE, AKAP11, FAM13B, STRN, LATS1, PTBP3, CERT1, DCK, KLHL2, RPE, MICU2, SLC36A4, UBN2, IREB2, YOD1, OSBPL11, WDR36
